vascular wound healing
Gallus gallus, Gene Ontology annotations

Blood vessel formation when new vessels emerge from the proliferation of pre-existing blood vessels and contribute to the series of events that restore integrity to damaged vasculature.

Identifier: GO:0061042
Parent terms: is a angiogenesis involved in wound healing
Aspect: biological process
Evidence codes: IEA electronic annotation

Genes annotated directly: involved in, IEA (6):
A0A1D5PL70, CD34, GATA2, HPSE, KDR, NPR2
